Organism: Homo sapiens
Source: miEAA, NPInter mature

microRNAs (87):
- hsa-miR-105-3p
- hsa-miR-106a-3p
- hsa-miR-106b-3p
- hsa-miR-1179
- hsa-miR-1197
- hsa-miR-1243
- hsa-miR-1284
- hsa-miR-1290
- hsa-miR-1302
- hsa-miR-142-3p
- hsa-miR-148a-3p
- hsa-miR-148b-3p
- hsa-miR-152-3p
- hsa-miR-181c-3p
- hsa-miR-18a-3p
- hsa-miR-18b-3p
- hsa-miR-2053
- hsa-miR-2054
- hsa-miR-21-3p
- hsa-miR-219a-2-3p
- hsa-miR-224-3p
- hsa-miR-2278
- hsa-miR-25-3p
- hsa-miR-26a-2-3p
- hsa-miR-26b-3p
- hsa-miR-28-3p
- hsa-miR-299-3p
- hsa-miR-302c-3p
- hsa-miR-3116
- hsa-miR-3122
- hsa-miR-3156-5p
- hsa-miR-3163
- hsa-miR-3167
- hsa-miR-3185
- hsa-miR-3190-5p
- hsa-miR-32-3p
- hsa-miR-330-3p
- hsa-miR-33a-3p
- hsa-miR-33b-3p
- hsa-miR-340-3p
- hsa-miR-363-3p
- hsa-miR-367-3p
- hsa-miR-374a-3p
- hsa-miR-410-3p
- hsa-miR-4298
- hsa-miR-4310
- hsa-miR-4317
- hsa-miR-4325
- hsa-miR-507
- hsa-miR-508-3p
- hsa-miR-513a-3p
- hsa-miR-518a-3p
- hsa-miR-522-3p
- hsa-miR-527
- hsa-miR-541-3p
- hsa-miR-548a-5p
- hsa-miR-548b-3p
- hsa-miR-548c-3p
- hsa-miR-548d-3p
- hsa-miR-548h-5p
- hsa-miR-548i
- hsa-miR-548j-5p
- hsa-miR-548k
- hsa-miR-548l
- hsa-miR-548n
- hsa-miR-548w
- hsa-miR-554
- hsa-miR-557
- hsa-miR-559
- hsa-miR-5590-3p
- hsa-miR-561-3p
- hsa-miR-577
- hsa-miR-590-3p
- hsa-miR-616-3p
- hsa-miR-624-3p
- hsa-miR-654-3p
- hsa-miR-655-3p
- hsa-miR-7-2-3p
- hsa-miR-767-3p
- hsa-miR-802
- hsa-miR-875-3p
- hsa-miR-876-3p
- hsa-miR-877-3p
- hsa-miR-889-3p
- hsa-miR-92a-1-5p
- hsa-miR-92a-2-5p
- hsa-miR-92b-3p

microRNA set: VPS54
